Organism: Pseudomonas putida KT2440
Source: iModulonDB, dataset precise321
Method: independent component analysis of an RNA expression compendium
Expression variance explained: 0.31%

Member genes:
- turA (PP_1366): Transcriptional regulator MvaT, P16 subunit [Function unknown]
- PP_5487: conserved protein of unknown function
- PP_5488: conserved protein of unknown function
- PP_3765: H-NS family protein MvaT [Transcription]

iModulon: Genomic-2 iModulon
Function: TurA deletion
Category: Genomic
